# IDARUBICIN

Organism: Homo sapiens
Source: Harmonizome dataset DGIdb Drug Targets 2026
Set type: drug
Association: protein-drug associations by data aggregation and curation
Measurement: association by data aggregation

An anthracycline antibiotic that has formula C26H27NO9. (Chemical Entities of Biological Interest Ontology, CHEBI_42068)

Genes (40):
- NCF4 (neutrophil cytosolic factor 4)
- RAC2 (Rac family small GTPase 2)
- ETV6 (ETS variant transcription factor 6)
- BRD10 (bromodomain containing 10)
- NT5C3A (5'-nucleotidase, cytosolic IIIA)
- CYBA (cytochrome b-245 alpha chain)
- SULT2B1 (sulfotransferase family 2B member 1)
- ADH1A (alcohol dehydrogenase 1A (class I), alpha polypeptide)
- CBR3 (carbonyl reductase 3)
- DCK (deoxycytidine kinase)
- DNMT3A (DNA methyltransferase 3 alpha)
- SLC22A12 (solute carrier family 22 member 12)
- NQO2 (N-ribosyldihydronicotinamide:quinone dehydrogenase 2)
- NQO1 (NAD(P)H quinone dehydrogenase 1)
- CYP2E1 (cytochrome P450 family 2 subfamily E member 1)
- CSF2 (colony stimulating factor 2)
- TOP2A (DNA topoisomerase II alpha)
- SLCO1B1 (solute carrier organic anion transporter family member 1B1)
- ABCB1 (ATP binding cassette subfamily B member 1)
- FLT3 (fms related receptor tyrosine kinase 3)
- BLM (BLM RecQ like helicase)
- THRB (thyroid hormone receptor beta)
- MPHOSPH8 (M-phase phosphoprotein 8)
- HTT (huntingtin)
- RECQL (RecQ like helicase)
- POLH (DNA polymerase eta)
- MTOR (mechanistic target of rapamycin kinase)
- APEX1 (apurinic/apyrimidinic endodeoxyribonuclease 1)
- DRD1 (dopamine receptor D1)
- POLB (DNA polymerase beta)
- CBX1 (chromobox 1)
- FEN1 (flap structure-specific endonuclease 1)
- USP1 (ubiquitin specific peptidase 1)
- POLI (DNA polymerase iota)
- ATXN2 (ataxin 2)
- POLK (DNA polymerase kappa)
- ATAD5 (ATPase family AAA domain containing 5)
- KCNH2 (potassium voltage-gated channel subfamily H member 2)
- MAPT (microtubule associated protein tau)
- EHMT2 (euchromatic histone lysine methyltransferase 2)

Link: https://dgidb.org/results?searchType=drug&searchTerms=IDARUBICIN
